# tetraspanin-enriched microdomain

Organism: Gallus gallus
Source: Gene Ontology annotations
Aspect: cellular component
Evidence codes: IEA electronic annotation

A pre-organized unit composed either of adhesion molecules (mainly integrins and members of the Ig superfamily), signaling receptors and/or enzyme-enriched plasma membrane domains that compartmentalizes cellular processes. Tetraspanin-enriched microdomains might be specially suited for the regulation of avidity of adhesion receptors and the compartmentalization of enzymatic activities.

Genes annotated directly (3):
- ADAM10 (ADAM metallopeptidase domain 10): located in, IEA
- CD81 (CD81 molecule): located in, IEA
- TSPAN15 (tetraspanin 15): located in, IEA

Identifier: GO:0097197
Synonyms: membrane tetraspanin-enriched microdomain; TEM
Parent terms: is a cellular anatomical structure; part of plasma membrane
